Set: PMC3039924__F1
Species: Homo sapiens
Database: Harmonizome dataset PFOCR Pathway Figure Associations 2024
Description: Insulin-like growth factor receptor 1 (IGF1R) signaling pathway and potential mechanisms of resistance to IGF1R blockade (red asterisks) (Pathway Figure Optical Character Recognition, )
Study: PMC3039924
Link: https://pfocr.wikipathways.org/figures/PMC3039924__F1.html
Set type: pathway
Association: protein-pathway associations extracted from figures in published literature
Measurement: association by literature curation

Genes (12):
- BAD (BCL2 associated agonist of cell death)
- EGFR (epidermal growth factor receptor)
- EIF4E (eukaryotic translation initiation factor 4E)
- IGF2R (insulin like growth factor 2 receptor)
- INSR (insulin receptor)
- IRS1 (insulin receptor substrate 1)
- MTOR (mechanistic target of rapamycin kinase)
- PDK1 (pyruvate dehydrogenase kinase 1)
- PTEN (phosphatase and tensin homolog)
- RHEB (Ras homolog, mTORC1 binding)
- RICTOR (RPTOR independent companion of MTOR complex 2)
- TSC1 (TSC complex subunit 1)
